# nucleosome array spacer activity

Organism: Danio rerio
Source: Gene Ontology annotations
Aspect: molecular function
Evidence codes: IBA biological aspect of ancestor

A histone octamer slider activity that spaces nucleosomes along chromosomal DNA. This activity is involved in assembling chromatin in uniform nucleosome arrays to regulate transcription by RNA polymerases I, II, and III, as well as DNA replication, recombination and repair.

Genes annotated directly: enables, IBA (4):
smarca1, smarca5, smarcad1a, smarcad1b

Identifier: GO:0140750
Synonyms: nucleosome array spacing activity
Parent terms: is a histone octamer slider activity
